# collagen type XXVII trimer

Organism: Macaca mulatta
Source: Gene Ontology annotations
Aspect: cellular component
Evidence codes: IEA electronic annotation

A collagen homotrimer of alpha1(XXVII) chains. These trimers form thin, non-striated fibrils. Type XXVII collagen triple helices play a role during the calcification of cartilage and the transition of cartilage to bone.

Genes annotated directly (1):
- COL27A1 (collagen type XXVII alpha 1 chain): part of, IEA

Identifier: GO:1990325
Parent terms: is a fibrillar collagen trimer
